# L-2-Hydroxyglutaric acid

Organism: Homo sapiens
Source: Probes & Drugs

Targets (4):
- KDM2A (lysine demethylase 2A): biochemical pActivity 4.32
- TET2 (tet methylcytosine dioxygenase 2): cellular pActivity 4.8
- KDM4C (lysine demethylase 4C): biochemical pActivity 4.01
- KDM4A (lysine demethylase 4A): biochemical pActivity 4.58
